microRNA set: CCDC39
Species: Homo sapiens
Database: miEAA, NPInter mature

microRNAs (2):
- hsa-miR-3167
- hsa-miR-876-3p
